# DDX31

Organism: Homo sapiens
Source: Enrichr library BioPlex 2017
Set type: proteins that physically interact with the named protein or belong to its complex
Resource: http://bioplex.hms.harvard.edu/

Genes (90):
HPX, C6orf58, ZNF71, RPL14, TF, THBS1, NUCB1, IGLL5, RPS14, IGHM, TTR, FGF8, SERPINA3, PIP, IGHG1, KNOP1, PIGR, AZGP1, SERPINB3, MSLN, H1-4, WDR46, CLU, LYZ, ZNF2,
ZNF692, PLEKHO1, IGHG2, MECP2, ZNF512, MUC5B, MAGEB10, PRR11, IGHA1, LTF, CST2, HP, PLTP, RRP8, AHSG, SART3, CST3, LCN2, RPL18A, C3, APOA1, IGKC, RPL37A, ZG16B, CP,
SCGB1D1, BPIFA1, SERPINA1, SERPINC1, ORM1, DMBT1, RPL26L1, PRR4, CST1, GC, JCHAIN, DGCR8, NOP53, GPATCH4, NOL12, SCGB1D2, BPIFB1, PUM3, SCGB2A1, NIFK, LACRT, IGLC2, TCN1, NPM1, IGHA2,
BPIFB2, QSOX1, MACROH2A2, OPRPN, RPL30, LPO, CNBP, ALB, SRP68, RBM34, STAU1, ILF2, RBM4, LCN1, CST4
